Vaccinia virus IHD-J: curated Gene Ontology annotations
Source: UniProt-GOA
Evidence codes: ISS sequence or structural similarity

D-type glycerophospholipase activity (molecular function, GO:0004630)
- OPG057 (Envelope phospholipase OPG057): enables, ISS

host cell endoplasmic reticulum membrane (cellular component, GO:0044167)
- OPG057: located in, ISS

host cell membrane (cellular component, GO:0033644)
- OPG185 (Protein OPG185): located in, ISS

viral membrane (cellular component, GO:0036338)
- OPG057: located in, ISS

virion membrane (cellular component, GO:0055036)
- OPG185: located in, ISS
- OPG057: located in, ISS
